lactate metabolic process
Candida tropicalis MYA-3404, Gene Ontology annotations

The chemical reactions and pathways involving lactate, the anion of lactic acid.

Identifier: GO:0006089
Synonyms: 2-hydroxypropanoate metabolic process; 2-hydroxypropanoate metabolism; alpha-hydroxypropionate metabolic process; alpha-hydroxypropionate metabolism; lactate metabolism
Parent terms: is a monocarboxylic acid metabolic process
Child terms with annotated genes: pyruvate fermentation to lactate (1)
Aspect: biological process
Evidence codes: IEA electronic annotation

Genes annotated directly (1):
- CYB2 (Cyb2p): acts upstream of or within, IEA

Further genes annotated to more specific terms (1):
- CTRG_01907 (SDR family oxidoreductase)
